Dolichyl-phosphate mannosyltransferase subunits (DPM)
Homo sapiens, HGNC gene groups

References: PMID:10835346.

Identifier: HGNC group 1893

Members (3):
- DPM1 (dolichyl-phosphate mannosyltransferase subunit 1, catalytic)
- DPM2 (dolichyl-phosphate mannosyltransferase subunit 2, regulatory)
- DPM3 (dolichyl-phosphate mannosyltransferase subunit 3, regulatory)
